Organism: Homo sapiens
Source: MSigDB 2026.2.Hs, Human Phenotype Ontology

Members (116):
- AAGAB (alpha and gamma adaptin binding protein)
- ACD (ACD shelterin complex subunit and telomerase recruitment factor)
- ADA (adenosine deaminase)
- ASXL1 (ASXL transcriptional regulator 1)
- ATM (ATM serine/threonine kinase)
- BCL10 (BCL10 immune signaling adaptor)
- BCL2 (BCL2 apoptosis regulator)
- BCL6 (BCL6 transcription repressor)
- BIRC3 (baculoviral IAP repeat containing 3)
- BLM (BLM RecQ like helicase)
- CASP10 (caspase 10)
- CCND1 (cyclin D1)
- CD19 (CD19 molecule)
- CD27 (CD27 molecule)
- CD28 (CD28 molecule)
- CD70 (CD70 molecule)
- CDKN2A (cyclin dependent kinase inhibitor 2A)
- CHD7 (chromodomain helicase DNA binding protein 7)
- CHEK2 (checkpoint kinase 2)
- COL14A1 (collagen type XIV alpha 1 chain)
- CR2 (complement C3d receptor 2)
- CTC1 (CST telomere replication complex component 1)
- CTLA4 (cytotoxic T-lymphocyte associated protein 4)
- DCLRE1C (DNA cross-link repair 1C)
- DDX41 (DEAD-box helicase 41)
- DEF6 (DEF6 guanine nucleotide exchange factor)
- DIAPH1 (diaphanous related formin 1)
- DKC1 (dyskerin pseudouridine synthase 1)
- DNASE1L3 (deoxyribonuclease 1L3)
- FAS (Fas cell surface death receptor)
- FASLG (Fas ligand)
- FCHO1 (FCH and mu domain containing endocytic adaptor 1)
- FOXP1 (forkhead box P1)
- FRYL (FRY like transcription coactivator)
- HAVCR2 (hepatitis A virus cellular receptor 2)
- HLA-DQA1 (major histocompatibility complex, class II, DQ alpha 1)
- HLA-DQB1 (major histocompatibility complex, class II, DQ beta 1)
- HLA-DRB1 (major histocompatibility complex, class II, DR beta 1)
- ICOS (inducible T cell costimulator)
- IGHG2 (immunoglobulin heavy constant gamma 2 (G2m marker))
- IGKC (immunoglobulin kappa constant)
- IKZF2 (IKAROS family zinc finger 2)
- IKZF3 (IKAROS family zinc finger 3)
- IL2RG (interleukin 2 receptor subunit gamma)
- IL7R (interleukin 7 receptor)
- ITK (IL2 inducible T cell kinase)
- ITPR3 (inositol 1,4,5-trisphosphate receptor type 3)
- KIF11 (kinesin family member 11)
- KIT (KIT proto-oncogene, receptor tyrosine kinase)
- KLHDC8B (kelch domain containing 8B)
- LIG4 (DNA ligase 4)
- LRBA (LPS responsive beige-like anchor protein)
- MAGT1 (magnesium transporter 1)
- MALT1 (MALT1 paracaspase)
- MDM2 (MDM2 proto-oncogene)
- MLH1 (mutL homolog 1)
- MSH6 (mutS homolog 6)
- MYC (MYC proto-oncogene, bHLH transcription factor)
- MYD88 (MYD88 innate immune signal transduction adaptor)
- NBN (nibrin)
- NFATC2 (nuclear factor of activated T cells 2)
- NHP2 (NHP2 ribonucleoprotein)
- NOP10 (NOP10 ribonucleoprotein)
- NPM1 (nucleophosmin 1)
- NRAS (NRAS proto-oncogene, GTPase)
- NTHL1 (nth like DNA glycosylase 1)
- NUDCD3 (NudC domain containing 3)
- PARN (poly(A)-specific ribonuclease)
- PGM3 (phosphoglucomutase 3)
- PIK3R1 (phosphoinositide-3-kinase regulatory subunit 1)
- PMS2 (PMS1 homolog 2, mismatch repair system component)
- PNP (purine nucleoside phosphorylase)
- POLE (DNA polymerase epsilon, catalytic subunit)
- PRF1 (perforin 1)
- PSMB10 (proteasome 20S subunit beta 10)
- PTCRA (pre T cell antigen receptor alpha)
- PTEN (phosphatase and tensin homolog)
- PTPRC (protein tyrosine phosphatase receptor type C)
- RAD54B (RAD54 homolog B)
- RAD54L (RAD54 like)
- RAG1 (recombination activating 1)
- RAG2 (recombination activating 2)
- RASGRP1 (RAS guanyl releasing protein 1)
- RB1 (RB transcriptional corepressor 1)
- RECQL4 (RecQ like helicase 4)
- RHOH (ras homolog family member H)
- RMRP (RNA component of mitochondrial RNA processing endoribonuclease)
- RNF43 (ring finger protein 43)
- RTEL1 (regulator of telomere elongation helicase 1)
- RUNX1 (RUNX family transcription factor 1)
- SH2D1A (SH2 domain containing 1A)
- SMARCAL1 (SNF2 related chromatin remodeling annealing helicase 1)
- SOCS1 (suppressor of cytokine signaling 1)
- SRSF2 (serine and arginine rich splicing factor 2)
- STAT3 (signal transducer and activator of transcription 3)
- STAT6 (signal transducer and activator of transcription 6)
- STK4 (serine/threonine kinase 4)
- SYK (spleen associated tyrosine kinase)
- TCF4 (transcription factor 4)
- TERC (telomerase RNA component)
- TERT (telomerase reverse transcriptase)
- TET2 (tet methylcytosine dioxygenase 2)
- TINF2 (TERF1 interacting nuclear factor 2)
- TNFRSF13B (TNF receptor superfamily member 13B)
- TNFRSF13C (TNF receptor superfamily member 13C)
- TNFRSF1B (TNF receptor superfamily member 1B)
- TNFRSF9 (TNF receptor superfamily member 9)
- TP53 (tumor protein p53)
- TP63 (tumor protein p63)
- TTC7A (tetratricopeptide repeat domain 7A)
- TYMS (thymidylate synthetase)
- USB1 (U6 snRNA biogenesis phosphodiesterase 1)
- WAS (WASP actin nucleation promoting factor)
- WRAP53 (WD repeat containing antisense to TP53)
- XIAP (X-linked inhibitor of apoptosis)
- ZAP70 (zeta chain of T cell receptor associated protein kinase 70)

Gene set: HP_LYMPHOMA
Lymphoma. A cancer originating in lymphocytes and presenting as a solid tumor of lymhpoid cells. [https://orcid.org/0000-0002-0736-9199]
Exact source: HP:0002665
